Gene list: tRNA metabolic process (GO:0006399)
Species: Danio rerio
Database: FishEnrichr library GO Biological Process GeneRIF Predicted zscore
Set type: genes predicted for the term from their co-expression with genes already linked to it

Genes (58):
- gli2a (GLI family zinc finger 2a)
- ackr3b (atypical chemokine receptor 3b)
- ajuba (ajuba LIM protein)
- pes1 (pescadillo ribosomal biogenesis factor 1)
- dld (deltaD)
- wnt5b (wingless-type MMTV integration site family, member 5b)
- amotl2a (angiomotin like 2a)
- fgfr1a (fibroblast growth factor receptor 1a)
- cemip2 (cell migration inducing hyaluronidase 2)
- hes1 (hes family bHLH transcription factor 1)
- pard6gb (par-6 family cell polarity regulator gamma b)
- tars1 (threonyl-tRNA synthetase 1)
- creb3l2 (cAMP responsive element binding protein 3 like 2)
- mthfd1b (methylenetetrahydrofolate dehydrogenase (NADP+ dependent) 1b)
- wls (Wnt ligand secretion mediator)
- crabp2a (cellular retinoic acid binding protein 2, a)
- rab11a (RAB11a, member RAS oncogene family)
- ybx1 (Y box binding protein 1)
- akt2 (AKT serine/threonine kinase 2)
- inppl1a (inositol polyphosphate phosphatase like 1a)
- serpinh1b (serpin peptidase inhibitor, clade H (heat shock protein 47), member 1b)
- gpc4 (glypican 4)
- col18a1a (collagen type XVIII alpha 1 chain a)
- cad (carbamoyl-phosphate synthetase 2, aspartate transcarbamylase, and dihydroorotase)
- mmp11b (matrix metallopeptidase 11b)
- pcna (proliferating cell nuclear antigen)
- gspt1l (G1 to S phase transition 1, like)
- lamb1a (laminin subunit beta 1a)
- sulf1 (sulfatase 1)
- hey1 (hes related family bHLH transcription factor with YRPW motif 1)
- cct2 (chaperonin containing TCP1, subunit 2 (beta))
- alcamb (activated leukocyte cell adhesion molecule b)
- dlx3b (distal-less homeobox 3b)
- ephb4b (eph receptor B4b)
- cdh2 (cadherin 2, type 1, N-cadherin (neuronal))
- selenon (selenoprotein N)
- smo (smoothened, frizzled class receptor)
- fzd7a (frizzled class receptor 7a)
- krt8 (keratin 8)
- tbx2b (T-box transcription factor 2b)
- ror2 (receptor tyrosine kinase-like orphan receptor 2)
- fzd2 (frizzled class receptor 2)
- metap2b (methionyl aminopeptidase 2b)
- hapln1a (hyaluronan and proteoglycan link protein 1a)
- cdon (cell adhesion associated, oncogene regulated)
- ctnna1 (catenin alpha 1)
- pcdh18b (protocadherin 18b)
- sec31a (SEC31 homolog A, COPII coat complex component)
- plod1a (procollagen-lysine, 2-oxoglutarate 5-dioxygenase 1a)
- boc (BOC cell adhesion associated, oncogene regulated)
- vangl2 (VANGL planar cell polarity protein 2)
- nolc1 (nucleolar and coiled-body phosphoprotein 1)
- klf6a (KLF transcription factor 6a)
- frem1b (Fras1 related extracellular matrix 1b)
- arf1 (ARF GTPase 1)
- net1 (neuroepithelial cell transforming 1)
- sae1 (SUMO1 activating enzyme subunit 1)
- selenoh (selenoprotein H)
